Irf1 (interferon regulatory factor 1) (part 2 of 3)
Mus musculus, UniBind robust binding sites

Method: ChIP-seq peaks with a well-placed motif match, within 1000 bases of a transcription start site; from most of the collection's experiments

Genes with a site, most supported first, continued:
Fbxl14, Gm16556, Gm5112, Magohb, Gm17089, Mgst1, Tmtc1, Tmem150b, Rps19, Egln2, Map4k1, Zfp27, Gm36864, Spty2d1, Gm32031, Gm45282, Det1, ENSMUSG00000108791, Ccdc90b, Neu3, Trim30c, Wee1, ENSMUSG00000109968, Cln3, Apobr,
Tacc2, Rnh1, Ido1, Gsr, Gm45651, Nat2, Pgls, Nfix, Wdr83, Wdr83os, Gins3, Tk2, ENSMUSG00000064494, Ctcf, Piezo1, Gm11168, Gm10719, Mir5618, Endod1, Zfp426, Ubash3b, Gm48604, Tex12, Gm22304, ENSMUSG00000065037,
C920006O11Rik, Cep70, Gm38327, Gm28586, Gm10030, Eomes, Rps4x, Nox1, Acsl4, Ribc1, Smc1a, Gm25429, Acot9, Gemin8, ENSMUSG00000097797, Adhfe1, Vcpip1, Gm39590, Ly96, Gm38157, ENSMUSG00000097063, Gm38228, Lrtm3, Gm8357, Gls,
Hspe1, Sumo1, Gm37977, Plekhm3, Smarcal1, Dock10, ENSMUSG00000101662, Gin1, Ppip5k2, Ccdc93, Actr3, Ppp1r15b, Gm26616, Gm37368, Ptprc, Swt1, Gm46246, Gm24719, Suco, Gorab, Nos1ap, Gm37519, Drc8, Tmem63a, ENSMUSG00000099208,
Gm21321, Gm26674, Aig1, ENSMUSG00000019865, Vta1, Gm7584, Rnf146, Gm30698, Afg1l, ENSMUSG00000111293, Prep, ENSMUSG00000112766, Gopc, Nus1, Gm36750, Ctnna3, Gstt1, Mif, 2310011J03Rik, Bltp3b, ENSMUSG00000112544, Slc35e3, Il23a, Ormdl2, Sarnp,
Eif4enif1, Spred2, Actr2, Cep68, Ehbp1, Pus10, Pex13, Papolg, ENSMUSG00000084769, Bcl11a, Vrk2, 9930111J21Rik2, Jade2, Cdkl3, ENSMUSG00000108218, Hspa4, Zcchc10, Mfap3, Fam114a2, Galnt10, Elac2, Ndel1, Tsr1, Phf12, Supt6,
Sdf2, Gm44787, Ccl8, Slfn2, Slfn3, Srsf1, Gm11508, Abi3, Mrpl45, Socs7, Tns4, Tlk2, Gm11706, Psmd12, Gprc5c, Lgals3bp, Actg1, ENSMUSG00000093264, Mir6935, 1700022H16Rik, Rps7, ENSMUSG00000112171, Cfl2, ENSMUSG00000113209, Gm527,
Ppp2r5e, ENSMUSG00000112096, Gm8275, Susd6, Gm47941, ENSMUSG00000113776, Nek9, Tgfb3, Gm48008, Foxn3, Rin3, ENSMUSG00000095429, ENSMUSG00000106325, ENSMUSG00000089482, Gdi2, Gm48574, Gm48783, Zscan12, Uqcrfs1, ENSMUSG00000080454, Tgfbi, Hnrnpk, Rmi1, Tut7, ENSMUSG00000114354,
Zfp729a, ENSMUSG00000114923, Cast, Mir9-2, A630019I02Rik, Gm48138, Mccc2, Naip5, Naip6, Shisal2b, Gm25631, Mrps16, Ppp3cb, 1810062O18Rik, Glt8d1, Spcs1, Pbrm1, Gmfb, Fbxo34, Pnp2, Abhd4, Oxa1l, Gm8894, Gm49298, Hmbox1,
Ints9, Ccdc25, Trim35, 1700001G11Rik, Lpar6, Ccdc122, Lacc1, Pibf1, Dis3, ENSMUSG00000088971, Cldn10, Brix1, Rad1, Gm38341, ENSMUSG00000115161, Dap, Slc25a32, Dcaf13, ENSMUSG00000115230, Gm9920, Klhl38, Gm24041, Gm7708, Slc45a4, ENSMUSG00000099034,
Apol7c, Ift27, Tnrc6b, Lima1, Pfdn5, Aaas, Gm36246, Pcbp2, Calcoco1, Zfp263, Naa60, Gm1600, Litaf, Gm24440, Muc4, Heg1, Gramd1c, Cd47, ENSMUSG00000097876, Crybg3, Rbm11, Samsn1, Usp16, A930006K02Rik, Gm49626,
Gm49625, Rcan1, Dop1b, Morc3, ENSMUSG00000116927, 1600002D24Rik, ENSMUSG00000023795, Dynlt1f, Gm49784, Zfp946, Ube2i, Gm50226, Cyp4f41-ps, Zfp472, H2-DMb2, H2-Q5, H2-Q6, Tubb5, ENSMUSG00000073405, BC023719, Rpp21, Pot1b, Sh3gl1, Hdgfl2, Ddx11,
Nlrc4, Heatr5b, Gpatch11, Map3k8, 4833419F23Rik, Gm50096, Gm49980, Wdr36, Sting1, Lars1, Pggt1b, Ppargc1b, St8sia3os, Gm50228, Rpl17, Snord58b, Gm26014, F830208F22Rik, Zfp516, Tshz1, Cd226, Pitpnm1, Atl3, Gm15967, Ubxn1,
Fen1, Tmem258, Gm8369, Stx3, Gm47242, Gnaq, Klf9, Mamdc2, Pdcd1lg2, Gm50257, ENSMUSG00000092994, Ccnj, Tm9sf3, Dusp5, Zdhhc6, Vti1a, B230217O12Rik, Zfp950, ENSMUSG00000086430, Upf2, Gm13261, Gm37851, Vim, Gad2, Snora43,
Gapvd1, Gm13556, Cd302, Ssb, Plekha3, Gm14463, Zdhhc5, Psmc3, Gm13778, Madd, Arhgap1, Zfp408, Ttc17, 2810002D19Rik, Trim44, Ndufaf1, Zfp106, Zscan29, Cops2, Snrnp200, 1810024B03Rik, Gm23101, Xrn2, Cst3, ENSMUSG00000082318,
Pxmp4, Tox2, Oser1, ENSMUSG00000099632, Slpi, Trp53rkb, Gm37647, Pld1, ENSMUSG00000064834, Ccna2, Gm38000, Gm37170, Ankub1, Tmem154, Adam15, Jtb, Mir8099-1, Tnfaip8l2, Arnt, Mrps21, C920021L13Rik, Wdr77, 2010016I18Rik, Vav3, Gm19243,
F3, Gm43823, ENSMUSG00000097031, Cenpe, Adh6a, Gm24728, Tmem68, Tgs1, ENSMUSG00000085295, Tzmp1, Topors, Clta, Gne, Stra6l, Coro2a, Tgfbr1, Stx17, Slc31a2, Mllt3, Gm12631, ENSMUSG00000054351, Pde4b, Cdkn2c, Tal1, ENSMUSG00000028698,
Gm12863, Yars1, S100pbp, Nudc, Pnrc2, ENSMUSG00000101493, Dhrs3, Kif1b, Nadk, Slc35e2, Mrpl20, Mterf1a, Gm5106, Psmc2, Dnajc2, 5031425E22Rik, ENSMUSG00000085099, Poln, Haus3, Rnf4, ENSMUSG00000105519, Rbpj, Spata18, Srd5a3, Uba6,
Uso1, Nup54, Anxa3, Gm17092, 5430416N02Rik, ENSMUSG00000098711, ENSMUSG00000098793, Gm42690, Mrps18c, Helq, Gm43511, Gm26692, ENSMUSG00000105421, 4930428O21Rik, Tmed2, Nsun5, Psmg3, Gm26938, Actb, Zdhhc4, ENSMUSG00000089889, Alox5ap, Pon2, Asb4, Gm44039,
Zfp800, Plxna4os1, Gm13852, Hipk2, Casp2, ENSMUSG00000107574, Gpnmb, Tra2a, Ccdc126, Mad2l1, Capg, Aup1, Htra2, Gm44204, Rbsn, Emc3, Fancd2, Clec4a2, ENSMUSG00000030337, 2310001H17Rik, Gm47861, Clec12a, Dusp16, Lockd, Ptpro,
Bcat1, ENSMUSG00000087277, Gm7571, Lair1, Ssc5d, Zscan18, Zc3h4, Zfp296, Mrps12, Sars2, Gm44702, Zfp568, Proser3, Mir9769, ENSMUSG00000104113, Gm45096, ENSMUSG00000077022, Zfp715, Nav2, Gm44734, Fanci, Pde8a, Tm6sf1, Gm45014, Gm45399,
Or51r1, Or52d1, Gm24846, Kif22, Orai3, Gm44674, ENSMUSG00000077283, Dock1, Ebf3, Ifitm6, Gm37235, ENSMUSG00000109462, Lamp1, Asah1, ENSMUSG00000074357, Gm25661, Tpm4, Gm45778, Dhps, Man2b1, Gm27168, Cmtm3, E2f4, ENSMUSG00000054069, Cog8,
Nip7, Txnl4b, Dhx38, Atxn1l, Cog4, Sf3b3, Rpl13, Abcb10, Gm45805, Gm26397, Gm32856, Gm10715, Casp4, Gm38346, Or8g2b, Gramd1b, Gm48565, Cxcr5, Rab8b, Gm47047, Nedd4, Gm47789, Cgas, Phip, Tent5a,
Bcl2a1d, Gm37560, Nck1, Dcaf1, Shisa5, Setd2, Gpd1l, Ccdc13, Fyco1, A630012P03Rik, Phf6, Dkc1, Nap1l3, Kctd12b, Cltrn, Phf3, Gm3617, Il18rap, Satb2, ENSMUSG00000087022, Ppil3, Nif3l1, ENSMUSG00000102549, Ctla4, Ugt1a6a,
Tnfrsf11a, Pigr, Mdm4, Gm29257, Snrpe, Platr1, Tmem9, ENSMUSG00000103152, Gm25663, Gm38187, Hmcn1, ENSMUSG00000100357, Lamc2, C230024C17Rik, Gm37802, 4930523C07Rik, ENSMUSG00000104111, Klhl20, 2810442N19Rik, Mir199a-2, Dnm3os, Fcgr2b, Fcgr4, Mpz, Sdhc,
Ndufs2, Alyref2, ENSMUSG00000091993, ENSMUSG00000094668, Ifi207, Ifi203, Or6k6, Gm37306, Itpkb, ENSMUSG00000055676, Disp1, 4930488B22Rik, Mtarc1, Rab3gap2, 5033404E19Rik, Atf3, Mir205hg, Gm32250, Plekhg1, Fbxo5, Utrn, Stx11, Ltv1, Hivep2, Tnfaip3,
4930405J17Rik, Bclaf1, Tbpl1, LOC139637970, Stx7, Med23, L3mbtl3, Traf3ip2, Gm16364, Gm48671, Nepn, Herc4, Jmjd1c, Gm46234, Mir1930, Cfap410, ENSMUSG00000104429, Hmg20b, Mfsd12, Nfyb, Chst11, Gm47244, 1500009L16Rik, Arl1, Gm4925,
Ikbip, Apaf1, Cdk17, Nr2c1, ENSMUSG00000088608, Gm33377, ENSMUSG00000079183, Cnot2, Ifng, Gm49751, Gm33677, Helb, ENSMUSG00000112417, Mirlet7i, ENSMUSG00000112237, Tspan31, A730063M14Rik, Mars1, ENSMUSG00000086499, Stat6, Rab5b, Tespa1, Selenom, Xbp1, Zmiz2,
Fbxo48, Gm20456, ENSMUSG00000068314, ENSMUSG00000086725, Eml6, Nsg2, Spdl1, Clint1, Timd2, Rack1, Gm25296, 9930111J21Rik1, Mgat1, Sqstm1, 9530068E07Rik, Leap2, Fnip1, Cfap144, Gm12259, Trim17, H2ac25, H2bc26, ENSMUSG00000106175, Gjc2, Llgl1,
Myh2, Gm12306, ENSMUSG00000088787, Eif4a1, Gps2, Scimp, Pimreg, Timm22, Pipox, Unc119, Pex12, Wfdc17, Dusp14, Ints2, Tubd1, Rps6kb1, Cltc, ENSMUSG00000099291, ENSMUSG00000104856, Mtmr4, Supt4a, Msi2, Mbtd1, Smarce1, Nkiras2,
Stat5b, Dhx8, Etv4, ENSMUSG00000106014, ENSMUSG00000099630, Sox9, Mtnap1, Vcf1, Cd300a, Fdxr, Fbf1, Ubald2, Rhbdf2, ENSMUSG00000056032, Jmjd6, Mettl23, Mfsd11, Srsf2, Nploc4, Cd7, Cybc1, Gm48075, Hpcal1, ENSMUSG00000092653, Bcap29,
Bzw2, Ankmy2, Crppa, ENSMUSG00000091007, Etv1, Gm47375, Gm10465, Snx6, Sec23a, Gemin2, Mia2, Rps29, ENSMUSG00000099021, ENSMUSG00000105788, ENSMUSG00000106279, ENSMUSG00000112950, Ppm1a, Hif1a, Gphb5, Wdr89, Fut8, ENSMUSG00000112150, Zfp36l1, Ylpm1, Ahsa1,
ENSMUSG00000106561, Gpr65, Ptpn21, Nrde2, Ifi27l2a, ENSMUSG00000097081, Gm48248, Ighv8-6, ENSMUSG00000091087, ENSMUSG00000105928, Lyst, Yae1d1, Gm48778, Gpr141, Prss16, ENSMUSG00000104750, BC005537, 4930519D14Rik, Serpinb1-ps1, Nqo2, Prpf4b, ENSMUSG00000113170, Gm26395, Rreb1, Gm34466,
Secisbp2, Sema4d, Gm37872, Nfil3, Gm16578, Hk3, Mir6944, Caml, Hnrnpa0, ENSMUSG00000113637, Gm47588, Ptch1, ENSMUSG00000102282, Slc71a2, Zfp493, Gm23127, Mctp1, Arrdc3, ENSMUSG00000089827, Fam151b, Zfyve16, Lhfpl2, Zbed3, Iqgap2, Gm48579,
Gm35279, Ocln, Marveld2, Cdk7, Ppwd1, Cenpk, Cwc27, Srek1ip1, Plk2, ENSMUSG00000114361, Gm48876, Ndufs4, Gm10732, Gm48265, Fhit, Gm15913, Saysd1, Mss51, Gm26660, Actr8, Gm18760, Ncoa4, Ptger2, Rnase4, Ang,
Mettl17, Trav22, Traj15, Traj14, Mrpl52, Acin1, 1700123O20Rik, Adcy4, ENSMUSG00000114820, Nuggc, Esco2, Adra1a, Rcbtb2, Diaph3, Commd6, Prkaa1, Dab2, ENSMUSG00000115192, Gm10384, Zfp706, Gm26766, Gm49077, Pkhd1l1, ENSMUSG00000115137, Mtbp,
Mrpl13, Zhx2, ENSMUSG00000100880, Zfp707, Plec, Gm49411, Apol11a, Apol11b, Gm22107, Gm49510, Ankrd54, Gm23220, Gm49553, Polr3h, Tspo, Arhgap8, Gm20556, Tbc1d22a, Ppp6r2, Abcd2, ENSMUSG00000095169, Vdr, Tmem106c, Fkbp11, A330009N23Rik,
ENSMUSG00000099112, Cbx5, Gpr84, ENSMUSG00000080485, Gm15539, ENSMUSG00000083579, Alg1, Eef2kmt, ENSMUSG00000087168, Nubp1, ENSMUSG00000087384, Gm18334, Fgd4, Rimbp3, Med15, Psmd2, Bcl6, Gm37419, Mir28a, Ccdc50, ENSMUSG00000116840, Cfap91, Cd80, Arhgap31, Gm49734,
Cd200r1, ENSMUSG00000095243, Cd96, 6430553K19Rik, Cip2a, Dzip3, Alcam, Senp7, Gm11146, Gm37311, Gm49226, Tiam1, Synj1, Arid1b, Synj2, Dynlt1b, Dynlt1c, Agpat4, Gm16050, Fam120b, Pdcd2, Ift140, Baiap3, Axin1, Atp6v0e,
Abcg1, ENSMUSG00000089622, Zfp763, ENSMUSG00000073420, Cfb, Tnf, Muc21, ENSMUSG00000092612, Gm29402, Trim31, Ppp1r11, F630040K05Rik, Zfp318, Tnfsf9, Gm11110, Pja2, ENSMUSG00000117315, Togaram2, Ypel5, Gemin6, Ppm1b, Prepl, Camkmt, Msh6, Mettl4,
2700099C18Rik, Kif5b, Rock1, Zfp521, Ss18, Asxl3, Mapre2, Camk4, ENSMUSG00000097710, Srp19, Gm31019, ENSMUSG00000099024, Tmed7, ENSMUSG00000093158, Gm49975, Zfp608, Gm4221, Gramd2b, Rps14, Csf1r, Hmgxb3, Nedd4l, Gm50419, Cndp2, Ppp6r3,
Tbc1d10c, Ppp1ca, Gm50230, Syt12, Banf1, Sipa1, Map3k11, Pcnx3, ENSMUSG00000043488, Neat1, ENSMUSG00000098974, ENSMUSG00000098986, Cdca5, Zfpl1, Ehd1, Gm14963, Men1, Otub1, Mark2, Uqcc3, Tmem138, Cyb561a3, Ms4a7, Ms4a6b, ENSMUSG00000100529,
ENSMUSG00000111118, Or10q1, Vps13a, ENSMUSG00000046388, Gcnt1, Trpm6, Pum3, Il33, Uhrf2, Rpp30, Myof, Hells, Bloc1s2, Hif1an, Fbxw4, Actr1a, Sufu, Mxi1, Gm50394, Pdcd4, Shoc2, Bbip1, Ccdc186, Sfxn4, Gm22365,
Etl4, Notch1, Gtf3c5, Ntng2, 6530402F18Rik, Tbc1d13, Rabgap1, Zbtb26, Arhgap15, Gpd2, ENSMUSG00000054181, Acvr1c, Tank, Mir7224, Spc25, Gm13632, Hnrnpa3, Gm24574, Cerkl, Itgav, Mtch2, Kbtbd4, Ndufs3, Hsd17b12, ENSMUSG00000083306,
Gm13996, ENSMUSG00000083495, Scg5, D330050G23Rik, Gpr176, Rpusd2, Pdia3, Catsper2, Sord, Dtwd1, Fam227b, Anapc1, Slc4a11, Pcna, ENSMUSG00000087377, AU019990, Snrpb2, Rps13-ps6, ENSMUSG00000001768, Kiz, Snph, Fam110a, Cnbd2, Aar2, ENSMUSG00000094247,
Gm25561, Chd6, Gm14267, Prex1, Cse1l, Atp9a, Rae1, Gnas, Zfhx4, ENSMUSG00000104092, Gm43674, Naaladl2, Actrt3, Dnajc19, Il2, Intu, Aadacl2fm2, Gm38326, ENSMUSG00000103905, Kpna4, Map9, Mnd1, Gm42812, Rps3a1, Gm37933,
Fcrl1, Arhgef11, Mrpl24, Arhgef2, Krtcap2, Gm16540, ENSMUSG00000104135, Snx27, Cers2, ENSMUSG00000093424, Gm22027, Bola1, H2ac21, H2bc21, H2ac20, Gm15444, ENSMUSG00000106431, Fcgr1, ENSMUSG00000094812, Acp6, Gm43121, Gm42678, Nras, Gm15986, Ptpn22,
Cd53, Gm43097, Slc25a24, Gm19391, Rnpc3, Dbt, Frrs1, Dnttip2, Gm43285, Gm43006, Alpk1, Gm22293, Ints12, Gstcd, Gm30484, Kyat3, Selenof, Hs2st1, Prkacb, Gm40182, Sdcbp, Ccne2, Otud6b, Cpne3, Dnaja1,
Mir207, Ccdc107, Zcchc7, Hemgn, Erp44, Invs, Rnf20, Lexis1, Inip, Prpf4, Cdc26, Hacd4, Cdkn2b, Gm12710, Rps8, Snord55, Tmem53, Eri3, Slc6a9, Ccdc30, Nfyc, Rlf, Stk40, Ago3, 1700003M07Rik,
ENSMUSG00000083368, Fgr, Hmgn2, Mtfr1l, Mir700, E2f2, C1qb, Akr7a5, Slc66a1, Iffo2, Tnfrsf9, 5830444B04Rik, Ccnl2, ENSMUSG00000104891, Dnajb6, ENSMUSG00000053121, Dpysl5, Gm10463, Acox3, Gm43456, Gm16015, Gm43184, Gm43183, Gm43200, Gm40304,
Pcdh7, 4932441J04Rik, Dthd1, ENSMUSG00000118495, Klhl5, ENSMUSG00000089337, Rbm47, Gm26725, Utp3, Ankrd17, Shroom3, Hnrnpd, Hpse, Nudt9, Mir5619, Gm43545, Spp1, Gm42793, Abcg3, Tgfbr3, Dipk1a, Pus1, Ficd, Acad12, Gm43571,
Psmd9, Gm42651, Dhx37, Sfswap, ENSMUSG00000104873, Vkorc1l1, Mir3965, Eif4h, Vps37d, Gm42731, Por, Fis1, Mepce, Zcwpw1, Pilrb2, Gm43495, Eif2ak1, Uspl1, Mm2pr, ENSMUSG00000093317, Gm24443, Gm37940, Tnpo3, Klhdc10, Bpgm,
Chrm2, 9330158H04Rik, D630045J12Rik, Luc7l2, Braf, Ssbp1, Mgam, Trbv12-1, Gimap7, Gm28053, ENSMUSG00000044867, Gm26289, Gm32479, ENSMUSG00000098435, ENSMUSG00000098683, ENSMUSG00000098969, Vmn1r21, Abcg2, Gm43905, Igkv2-112, Gm26628, Usp39, Ggcx, Ino80b, Mthfd2,
Gm43890, Gm44012, D6Ertd527e, Txnrd3, Xpc, Lsm3, Tafa4, Trnt1, ENSMUSG00000107458, Gm26982, Mbd4, Cxcl12, Bms1, Rad52, ENSMUSG00000097831, C3ar1, Clec4a4, Ptms, Cops7a, Mrpl51, Ncapd2, Mir8113, 4930417O13Rik, Ndufa9, ENSMUSG00000056771,
Gm44190, Klrb1c, BC064078, Cd69, Olr1, Klre1, Gm44828, Gm17088, ENSMUSG00000108263, Crebl2, Sox5os3, Bhlhe41, Smco2, AU018091, Leng1, Gm15929, Ppp1r12c, Ptprh, Kmt5c, Rasl2-9, Gm16306, Smim17, 2810047C21Rik1, Napa, C5ar2,
ENSMUSG00000089636, Gemin7, Snrpa, Psmd8, Yif1b, Zfp146, Gm5113, Hspb6, Lsr, Fam187b, ENSMUSG00000108737, Gm9246, Zfp141, Klk1b12-ps, Cd37, Gys1, Ruvbl2, Odad1, Gm45442, Gm5331, Gm32633, Gm45212, Gm44835, Pex11a, Wdr93,
ENSMUSG00000093107, 2900076A07Rik, Mir1839, ENSMUSG00000109341, Gm45223, Tmem126b, Wnt11, Gm18943, Pgm2l1, Gm34821, Mrpl48, Anapc15, Or52b4i, Trim5, ENSMUSG00000098399, ENSMUSG00000052749, Gm15994, Copb1, Acsm5, Tnrc6a, Ppp4c, Cdipt, Cdiptos, ENSMUSG00000064429, Mylpf,
Tbc1d10b, Zfp764l1, Phkg2, Gm28198, Rnf40, Cfap119, Zranb1, Uros, Bccip, 9430038I01Rik, Msx3, Echs1, Or13a19, Or13a27, Cdkn1c, Cttn, Fgf15, Ccnd1, Gm36956, Kbtbd11, ENSMUSG00000098322, Gm45555, Gpat4, ENSMUSG00000103925, Lsm1,
Bag4, Gm45413, Gm45371, Tex15, Mtmr7, ENSMUSG00000085672, Ufsp2, Cfap96, Gm45242, Lpl, Ndufa13, Tssk6, Yjefn3, Fkbp8, Kxd1, Lrrc25, Jak3, Gm45820, Gm45872, Tecr, Yju2b, Lyl1, Farsa, Cnep1r1, Rpl10-ps5,
Gm15890, Ranbp10, Cenpt, Nutf2, ENSMUSG00000110586, Slc7a6os, Prmt7, Dhodh, Mir1957b, Znrf1, Cfdp1, Mon1b, Mvd, ENSMUSG00000064450, Gm45746, Gm17535, Mmp8, ENSMUSG00000111097, Gm47321, Gm47319, Panx1, Fbxl12os, Gm48069, Dnmt1, Yipf2,
Timm29, Fli1, Dcps, Siae, Spa17, ENSMUSG00000110747, ENSMUSG00000086360, Cd3e, Gm48720, Pih1d2, Nkapd1, Cryab, Hspb2, Btg4, Zc3h12c, Gm47957, Nrg4, Tmem266, Gm37842, Snupn, Ppcdc, ENSMUSG00000103486, Gm20275, Tle3, ENSMUSG00000074256,
Dpp8, ENSMUSG00000095892, Clpx, Oaz2, Snx1, Gm37234, Fbxo9, Cilk1, Bckdhb, Gm36278, C78334, C430002N11Rik, 1600029I14Rik, Ppm1m, Manf, ENSMUSG00000090207, Hyal3, Naa80, Rbm6, Ip6k1, 4930535L15Rik, Nbeal2, Bcl2a1c, Csrnp1, Gm47097,
ENSMUSG00000083551, Slc25a43, Tmem255a, Xiap, Rpl10, Ikbkg, G6pdx, Eif2s3x, Pdzd11, Kif4, Zcchc13, Magt1, P2ry10, Gpr174, Cpxcr1, Tcp11x2, Gm15161, Kantr, Mbtps2, ENSMUSG00000079671, Sgk3, Xkr9, Rpl7, Mcm3, Gm20587,
Smap1, Ptp4a1, Dst, ENSMUSG00000101223, Cnnm4, Tmem131, Inpp4a, Unc50, Coa5, Aff3, Creg2, 1700066B17Rik, Map4k4, Il1rl2, Mrps9, AI597479, Tgfbrap1, Uxs1, 4930521E06Rik, Wdr75, Gm29325, Nab1, Akap19, Ormdl1, Pms1,
Gm28778, Gm37863, Gtf3c3, Mob4, Fzd7, Bmpr2, Wdr12, Icos, Fastkd2, Mdh1b, Mettl21a, Gm28982, Ccnyl1, Pikfyve, Idh1, Map2, Mreg, ENSMUSG00000094050, Gm29358, Tmbim1, Gm37931, Cnot9, Ankzf1, Atg9a, Glb1l,
Stk16, ENSMUSG00000099204, A630095N17Rik, Mrpl44, Gm37645, ENSMUSG00000102721, Rhbdd1, Mir6353, Slc16a14, Cab39, Pde6d, Agap1, Cops9, St8sia4, Slco4c1, Panct2, Gm53038, Macir, 1810006J02Rik, Relch, Pign, ENSMUSG00000100247, Serpinb10, Nifk, Ralb,
Slc35f5, R3hdm1, Dars1, Il24, ENSMUSG00000089256, Nucks1, Gm37676, Tmcc2, Rbbp5, 6030442K20Rik, Cyb5r1, Ptpn7, Ptprv, Nav1, Csrp1, Phlda3, Kif21b, Gm15850, Camsap2, ENSMUSG00000104509, Zfp281, Platr23, Gm26979, Nek7, Gm18553,
Cfh, Brinp3, Gm29514, Ptgs2os, Ivns1abp, ENSMUSG00000100954, Rgl1, Tor1aip2, Rasal2, Prdx6, Tnfsf4, Sell, Tiprl, Dcaf6, Pou2f1, Gpa33, Mgst3, Hsd17b7, 3110045C21Rik, Olfml2b, Fcgr3, Cfap126, Pcp4l1, Ppox, Cd48,
ENSMUSG00000103083, Gm37010, Gm37065, ENSMUSG00000104351, Ifi206, ENSMUSG00000104989, Ifi209, Or10aa1, Or6k2, Desi2, Smyd3, Gm37768, Taf1a, Gm37800, Gm37929, Tatdn3, Nsl1, Gm37168, Ppp2r5a, Lpgat1, Gm10516, Gm37055, A130010J15Rik, Traf3ip3, Ipcef1,
Cnksr3, Tab2, 4930598N05Rik, Gm15568, 4930567K20Rik, B230208H11Rik, Adat2, Pex3, Gm47710, Gm47770, ENSMUSG00000110938, Gm33056, Gm48563, Ifngr1, Pex7, Map3k5, Pde7b, Aldh8a1, Rps12, Gm23130, ENSMUSG00000112808, Echdc1, ENSMUSG00000110830, Hint3, Hddc2,
Dse, Gm47508, Fyn, Slc60a2a, Gm31992, Gtf3c6, Amd1, ENSMUSG00000111108, Sesn1, Foxo3, Snx3, Bend3, Prdm1, Asf1a, ENSMUSG00000093406, Lims1, Anapc16, Ascc1, ENSMUSG00000045391, Gm22594, Gm31763, Reep3, ENSMUSG00000112619, Zfp365, Arid5b,
ENSMUSG00000112333, Rhobtb1, Adora2a, ENSMUSG00000112789, Gstt2, Gm867, Mcm3ap, Ybey, Spatc1l, 4930483K19Rik, Pofut2, Gm10941, Med16, ENSMUSG00000095023, Arid3a, ENSMUSG00000095615, Sbno2, Midn, Ndufs7, Gm15124, Gm15123, Tcf3, Rexo1, Btbd2, Mob3a,
Izumo4, Timm13, Gadd45b, ENSMUSG00000085779, Matk, Dohh, BC025920, Txnrd1, Gm38560, Gm4799, ENSMUSG00000090200, Gm40723, Nopchap1, Ric8b, ENSMUSG00000054027, Chpt1, Tmpo, Mir1931, Elk3, Gm17745, 4933408J17Rik, Metap2, Fgd6, Vezt, Gm49628,
Tmcc3, Cradd, Socs2, Nudt4, Dusp6, Gm18409, Ccdc59, Mettl25, Ppp1r12a, Csrp2, Osbpl8, Bbs10, Gm20758, Gm31593, Mdm2, ENSMUSG00000112458, Dyrk2, Gm47480, Irak3, Gm48118, Rassf3, Gm35696, Sros1, Usp15, ENSMUSG00000099088,
Gm4129, Pip4k2c, ENSMUSG00000098057, Timeless, Myl6, Zc3h10, Or10p1, Or10i1-ps1, Gm31793, ENSMUSG00000087111, Rnf185, 8430429K09Rik, Pes1, Gal3st1, Mtfp1, Mir3060, Gm22123, Gm11998, Ikzf1, Cnrip1, C1d, Sertad2, Otx1, Cct4, Ahsa2,
1700030C12Rik, Gm47279, Ppp4r3b, Rtn4, Lcp2, Ccng1, Pttg1, Slu7, Ttc1, Il12b, Garin3, Med7, Btnl9, Gm12195, Mgat4b, Phykpl, Trappc2b, Ube2b, Gm12204, Skp1, Gm12207, Uqcrq, Il4, Gm12223, Cdc42se2,
Hint1, Slc36a2, Slc36a1os, Gemin5, 4930438A08Rik, Zfp692, Sh3bp5l, Zfp672, 2810021J22Rik, Arf1, Snap47, Jmjd4, Zfp867, Drg2, Dhrs7b, Tmem11, Gm45605, Specc1, Pigl, ENSMUSG00000085113, Usp43, Rpl26, Aurkb, Borcs6, ENSMUSG00000072809,
Hes7, Gucy2e, Trp53, Mpdu1, Mir1934, Gabarap, Phf23, ENSMUSG00000093858, Rpl23a-ps2, Zzef1, Cyb5d2, Or1d2, Mnt, Gm28180, ENSMUSG00000085765, Wdr81, Myo1c, Cpd, Nek8, Tlcd1, ENSMUSG00000065676, Bltp2, Pigs, Ift20, Tnfaip1,
Nlk, ENSMUSG00000070354, Evi2a, Rab11fip4os1, Suz12, Adap2os, Rhot1, Psmd11, ENSMUSG00000111857, Slfn1, AA465934, Ccl3, Wfdc18, Heatr6, Dhrs11, 4930502E09Rik, Ggnbp2, Chct1, Gm26439, Rnft1, Mrps23, C030037D09Rik, Utp18, Lrrc59, Gm11541,
Zfp652, Gm11534, Arhgap23, Lasp1, Plxdc1, Gm22059, Top2a, Dnajc7, Atp6v0a1, Vps25, Becn1, Mir6929, Ptges3l, Rpl27, Nbr1, Brca1, 4930417O22Rik, Tmem101, Lsm12, Asb16, Ubtf, Rundc3a, Nmt1, Hexim2, Nsf,
Taco1, ENSMUSG00000085255, Map3k3, Ddx42, Ccdc47, Ern1, Polg2, Ddx5, Bptf, ENSMUSG00000045065, Amz2, Arsg, Slc16a6, Abca9, Abca6, Abca5, Map2k6, Cog1, Rab37, Cd300lf, Unk, Mrpl38, Srp68, Prpsap1, Sphk1
